Cell type: Quiescent stellate cells, Pancreas
Species: Homo sapiens
Database: singleCellBase
Papers: Single-Nucleus and In Situ RNA-Sequencing Reveal Cell Topographies in the Human Pancreas
Tissue: Pancreas

Markers, PMID 33212097 (10):
- COL4A1 (collagen type IV alpha 1 chain)
- DES (desmin)
- PDGFRB (platelet derived growth factor receptor beta)
- ITGA7 (integrin subunit alpha 7)
- COL4A2 (collagen type IV alpha 2 chain)
- SPARCL1 (SPARC like 1)
- FABP4 (fatty acid binding protein 4)
- MCAM (melanoma cell adhesion molecule)
- NOTCH3 (notch receptor 3)
- ITGA1 (integrin subunit alpha 1)
